# DNA Repair (GO:0006281)

Organism: Homo sapiens
Source: Enrichr library GO Biological Process 2026
Set type: genes annotated to a Gene Ontology biological process
Resource: http://www.geneontology.org/

Genes (325):
ABL1, ABRAXAS1, ACTR5, ACTR8, ADPRS, ALKBH1, ALKBH2, ALKBH3, ANP32A, APEX1, APEX2, APLF, APTX, ASCC1, ASCC2, ASCC3, ASF1A, ATM, ATR, ATRIP, ATXN3, BABAM1, BABAM2, BACH1, BARD1,
BLM, BRCA1, BRCA2, BRCC3, BRIP1, BTG2, CCNH, CDCA5, CDK1, CDK7, CDKN2D, CENPS, CENPX, CETN2, CHD1L, CHEK1, CHEK2, CHRNA4, CIB1, CNOT12, COMMD1, CSNK1E, CSNK2A1, CSNK2A2, CSNK2A3,
CUL4A, CUL4B, DCLRE1A, DCLRE1B, DCLRE1C, DDB1, DDB2, DDX1, DNA2, DOT1L, DTX3L, EID3, EME1, EME2, EP400, ERCC1, ERCC2, ERCC3, ERCC4, ERCC5, ERCC6, ERCC6L, ERCC6L2, ERCC8, EXD2,
EXO1, EXO5, EYA1, EYA3, FAAP100, FAAP20, FAAP24, FAM111A, FAM111B, FAN1, FANCA, FANCB, FANCC, FANCD2, FANCE, FANCF, FANCG, FANCI, FANCL, FANCM, FBH1, FBXO6, FEN1, FIGNL1, FIRRM,
FMR1, FTO, GADD45A, GCNA, GTF2H1, GTF2H2, GTF2H2C, GTF2H3, GTF2H4, GTF2H5, H2AC25, H2AX, HELLS, HINFP, HLTF, HMCES, HMGA1, HMGA2, HMGB1, HMGB2, HPF1, HROB, HUS1, HUS1B, HUWE1,
INIP, INO80, INTS3, KAT5, KMT5B, KMT5C, LIG1, LIG3, LIG4, MACROH2A1, MAD2L2, MBD4, MC1R, MEN1, MGME1, MGMT, MLH1, MLH3, MNAT1, MPG, MPND, MRE11, MSH2, MSH3, MSH6,
MTA1, MUS81, MUTYH, NABP1, NABP2, NBN, NEIL1, NEIL3, NEURL4, NME1, NME3, NOP53, NPM1, NSD2, NSMCE3, NSMCE4A, NTHL1, NUCKS1, NUDT1, OGG1, OTUD4, PARK7, PARP1, PARP2, PARP3,
PARP4, PARP9, PCNA, PIAS4, PLK1, PMS1, PMS2, PNKP, POLA1, POLB, POLD1, POLD3, POLD4, POLE, POLE2, POLG, POLH, POLI, POLK, POLL, POLN, POLQ, PPP5C, PRIMPOL, PRKDC,
PRMT6, PSMA1, PSMA2, PSMA3, PSMA4, PSMA5, PSMA6, PSMA7, PSMB1, PSMB2, PSMB3, PSMB4, PSMB5, PSMB6, PSMB7, PSME4, PWWP3A, RAD1, RAD17, RAD18, RAD21, RAD23A, RAD23B, RAD50, RAD51,
RAD51AP1, RAD51B, RAD51C, RAD51D, RAD52, RAD54L, RAD9A, RAD9B, RBX1, REC8, RECQL, RECQL4, RECQL5, REXO4, RFC2, RFC3, RFC4, RFC5, RFWD3, RHNO1, RMI2, RNASEH2A, RNASEH2B, RNASEH2C, RNF168,
RNF169, RNF8, RPA1, RPA2, RPA3, RPA4, RPS3, RRM1, RRM2, RRM2B, RUVBL2, SET, SETD2, SETX, SIRT1, SIRT6, SLC30A9, SLX1A, SLX4, SMARCA5, SMARCAL1, SMC1A, SMUG1, SPRTN, SUMO1,
TDG, TDP1, TDP2, TENT4A, TEX264, TICRR, TIMELESS, TNP1, TOP3A, TOP3B, TOPBP1, TP53, TP73, TRAIP, TREX1, TREX2, TRIM28, TRIP13, TTF2, UBE2A, UBE2B, UBE2T, UBE2U, UIMC1, UNG,
UPF1, USP3, USP44, USP45, USP47, USP7, USP9X, UVRAG, VCP, VCPIP1, WDHD1, WRN, WRNIP1, XPA, XPC, XRCC1, XRCC2, XRCC3, XRCC4, XRCC5, XRCC6, ZBTB1, ZGRF1, ZNF668, ZRANB3
